Organism: Dictyostelium discoideum
Source: Gene Ontology annotations
Aspect: cellular component
Evidence codes: IBA biological aspect of ancestor; IC inferred by curator; IDA direct assay; IEA electronic annotation

Genes annotated directly (47):
- act20 (hypothetical protein): is active in, IDA PMID:9484954 | located in, IEA
- act2 (hypothetical protein): is active in, IDA PMID:9484954 | located in, IEA
- arpB (actin related protein 2): colocalizes with, IC PMID:15894626
- act24 (hypothetical protein): located in, IEA
- limE (LIM-type zinc finger-containing protein): located in, IDA PMID:14711408; IDA PMID:15894626
- act3 (hypothetical protein): located in, IDA PMID:9484954; IEA
- act11 (hypothetical protein): is active in, IDA PMID:9484954 | located in, IEA
- arcB (actin related protein 2/3 complex, 34 kDa subunit): colocalizes with, IC PMID:15894626
- act7 (hypothetical protein): is active in, IDA PMID:9484954 | located in, IEA
- arcD (actin related protein 2/3 complex, 20 kDa subunit): colocalizes with, IC PMID:15894626
- abpC (actin binding protein): is active in, IDA PMID:15894626; IDA PMID:3243031
- acpA (subunit of heterodimeric actin capping protein cap32/34): is active in, IBA | located in, IDA (exists during response to cAMP) PMID:9382870
- mhcA (myosin II heavy chain): is active in, IDA PMID:3243031
- fia (actin domain-containing protein): located in, IEA
- act9 (hypothetical protein): is active in, IDA PMID:9484954 | located in, IEA
- act1 (hypothetical protein): is active in, IDA PMID:9484954 | located in, IEA
- act14 (hypothetical protein): is active in, IDA PMID:9484954 | located in, IEA
- act17 (hypothetical protein): located in, IEA
- DAip1 (WD40 repeat-containing protein): is active in, IBA | located in, IDA PMID:10427097
- trap1 (heat shock protein Hsp90 family protein): colocalizes with, IDA PMID:12372338
- act21 (hypothetical protein): is active in, IDA PMID:9484954 | located in, IEA
- act15 (hypothetical protein): is active in, IDA PMID:9484954 | located in, IEA
- hspB (heat shock cognate protein Hsc70-1): colocalizes with, IDA PMID:8226849
- arcE (actin related protein 2/3 complex, 16 kDa subunit): colocalizes with, IC PMID:15894626
- act6 (hypothetical protein): is active in, IDA PMID:9484954 | located in, IEA
- corB (WD-40 repeat-containing protein): located in, IDA PMID:20071332
- act12 (hypothetical protein): is active in, IDA PMID:9484954 | located in, IEA
- act4 (hypothetical protein): is active in, IDA PMID:9484954 | located in, IEA
- fip-1 (filament-interacting protein): colocalizes with, IDA PMID:15383615
- fip-2 (filament-interacting protein): colocalizes with, IDA PMID:15383615
- arcA (actin related protein 2/3 complex, 41 kDa subunit): located in, IC PMID:15894626
- abpE-2 (actin binding protein E): is active in, IBA | located in, IDA PMID:16449327
- elmoE (engulfment and cell motility ELM family protein): colocalizes with, IDA PMID:22264729
- act13 (hypothetical protein): is active in, IDA PMID:9484954 | located in, IEA
- acpB (subunit of heterodimeric actin capping protein cap32/34): located in, IDA (exists during response to cAMP) PMID:9382870
- abpE-1 (actin binding protein E): is active in, IBA | located in, IDA PMID:16449327
- arcC (actin related protein 2/3 complex, 21 kDa subunit): colocalizes with, IC PMID:15894626
- forC (actin binding protein): colocalizes with, IDA PMID:12538772
- act19 (hypothetical protein): is active in, IDA PMID:9484954 | located in, IEA
- act8 (hypothetical protein): is active in, IDA PMID:9484954 | located in, IEA
- act16 (hypothetical protein): is active in, IDA PMID:9484954 | located in, IEA
- act22 (hypothetical protein): is active in, IDA PMID:9484954 | located in, IEA
- DDB_G0277115 (doublecortin domain-containing protein): located in, IDA PMID:21034843
- kif5 (kinesin family member 5): part of, IDA PMID:14623897
- arpC (actin related protein 3): is active in, IDA PMID:15894626
- act10 (hypothetical protein): is active in, IDA PMID:9484954 | located in, IEA
- act5 (hypothetical protein): is active in, IDA PMID:9484954 | located in, IEA

Genes annotated directly: is active in, IBA (12):
- abpA (actin binding protein A)
- abpD (actin binding protein D)
- coaA (actin binding protein)
- ctxA (actin binding protein)
- DDB_G0270132 (hypothetical protein)
- DDB_G0270134 (hypothetical protein)
- DDB_G0277615 (ADF/cofilin-like domain-containing protein)
- DDB_G0283837 (ADF/cofilin-like domain-containing protein)
- DDB_G0290593 (hypothetical protein)
- DDB_G0295683 (LIM-type zinc finger-containing protein)
- gmfA (ADF/cofilin-like domain-containing protein)
- hipA (ENTH domain-containing protein)

Further genes annotated to more specific terms (12):
mlcD, ak1, forG, myoC, myoD, mhkB, mhkD, mhkC, myoE, myoB, myoF, mhkA

GO term: cortical actin cytoskeleton
The portion of the actin cytoskeleton, comprising filamentous actin and associated proteins, that lies just beneath the plasma membrane.
Identifier: GO:0030864
Parent terms: is a cortical cytoskeleton; part of actin cytoskeleton
Child terms with annotated genes: actomyosin contractile ring (7); macropinocytic cup cytoskeleton (7)
